# CADOES1

Organism: Homo sapiens
Source: Harmonizome dataset CCLE Cell Line Gene Expression Profiles
Set type: cell line
Association: gene-cell line associations by differential expression of gene across cell lines
Measurement: gene expression by microarray

High expression (632):
KCNE4, XKR4, DACT2, KRTAP4-11, CACNG3, RAMP3, JPH3, SBSPON, MTNR1A, PDYN, GABRG3, SRSF12, KLKB1, ABHD6, LOC100506124, LRRC18, SLCO5A1, ELOVL3, PATE2, STK35, TNRC6A, FAM110A, WDR64, SLC24A2, SEZ6L,
FABP6, LBX1, MAPT, HS3ST2, CPNE4, GABRR1, LDB2, COL11A2, ACTN2, ADRA1D, PKP1, SIAH3, RBFOX1, GDF10, ZXDC, AP4B1, PRR5L, STAMBPL1, AFDN, LINGO1, NRGN, CDKL2, KLC3, CPQ, KRT40,
SMARCC1, WWOX, STARD13, FAS, JAK1, IRAG1-AS1, RPS20, G3BP2, NCOA2, CPEB2, BMP7, PWWP2A, MPHOSPH8, TSHZ3, ZNF280C, NPTXR, PREX1, GYG2, CLSTN2, TTC9C, LPL, SEMA6A, SHISA6, CYP4F22, SNTG1,
RAD54L2, SLC2A13, SOWAHC, KMO, GPR6, DCLRE1B, RNF141, NTNG2, CYP4V2, PRKCB, CDX2, NETO1, TLX1, ASTN1, XGY2, KLRD1, FOXC2, CLDN5, STH, KIDINS220, ARX, CBLN1, ESRRB, OLFM1, ADRA1A,
PRRX1, APCDD1, JPH4, POU6F1, FGF14-IT1, LOC100505797, KDSR, ACKR3, MRPL22, LOC100506207, RYBP, NRN1, CHN2, DLG2, ELOVL6, NLGN4X, CSPG5, GCOM1, HBEGF, LOC100130219, NSF, GLG1, XG, LY6H, IL17F,
EWSAT1, SOX6, WASF1, KIAA1549, TOMM70, TRAPPC9, CIRBP, GRSF1, NEFL, ARFGEF1, TNNI3, ARHGEF26, PDE9A, MFAP3, ACVRL1, CADPS2, MORN4, WSB1, PCDHAC2, MSRB2, FZD9, PI4K2B, NPY5R, HIPK1, HS3ST4,
TMEM132C, RBFOX3, FBXO7, PEG3, BRINP2, SAMD14, RUNDC3B, PPP2R2C, OXSR1, LOC100506718, MTUS2, RERE, CD99, DISP3, ADARB2, PDS5B, PCNX1, FAM229B, LMO4, MAPK8IP2, MYEOV, LOC100506331, ACVR1B, TERF1, WDR44,
CAMK1G, NEFM, NOS1AP, CNTN3, RASGEF1B, PRRT2, LHFPL4, PHF21B, MCUR1, RPS6KA2, NKX3-2, SLC7A14, AKAP12, ZNF385D, TIMP3, ZNF33B, NYAP1, FBXO28, KPNA5, RNF150, TLNRD1, SPRY4, BMP2, NXPH4, CD99P1,
POLR1HASP, ARMH4, FLRT2, SIRPA, PTPRS, ATCAY, HOXC11, PTGDR, CLEC4F, ATP1B2, SLC35F4, FLRT1, ASIC2, PCDH8, GABRB3, CALCB, TPT1-AS1, ATP1A3, HOMER1, SRRM4, SRSF7, C16orf46, VAT1L, ATMIN, SCD5,
PVALB, PLD5, LRFN2, ACSL6, KRT36, LOXHD1, TGM3, TMEFF2, CCDC178, FOXN4, FAM149A, PTK2, SLC35B4, C1QTNF3, TRAPPC2, TGS1, ZC3H6, VSTM2L, ZNF251, TBC1D15, NEO1, NPTX2, PROX1, MIB1, ATP11C,
KCNQ5, CDK19, FGF13, DAB1, NRSN1, LINGO2, PKNOX2, KCNIP4, PKD1, REEP2, ENPP2, F11, SLC24A3, ENPEP, TMTC4, SCRT1, KRTAP4-9, CACNA1B, TCERG1L, KCNQ3, FAM219B, BSN, COX6B2, STEAP2, HSD11B1L,
LOC100506548, KIF3C, RAPGEF1, FBXO10, METTL22, IRF2BPL, CAMLG, FAM131B, VIRMA, FRG2C, AMZ2P1, ADGRA1, PCP4L1, KCTD19, FAT3, CNTNAP5, PAK3, KDM7A, DKK2, CUBN, VAMP2, ZNF449, RFPL1S, MARK4, GPR137B,
CALN1, GFRA2, GPM6B, MCRIP1, PIP4K2B, TTLL1, SECISBP2, RPS23, ADRB3, GRIK5, THAP2, SCAPER, SPHKAP, GDAP1L1, LRFN5, NMNAT3, ATP9A, KCNH7, LTBP4, CTR9, NUDT11, BEND7, GEMIN8, PTDSS1, IFNA16,
AP3B2, SEPTIN10, GAP43, RBFOX2, SPHAR, LRIG1, ABCA5, TRMT9B, LIFR-AS1, LRRC36, TPTE2P6, SEPHS1, LRRC63, RAP2A, NTM, GNAL, IRS2, RSBN1, PREX2, OLFM2, SIRT1, IGFBP2, TG, SLC7A3, PHF21A,
SLC8A2, PHOSPHO1, DCLK1, TESMIN, EIF1B, SNORA72, PLPP6, RGS12, RAPGEF2, SLCO3A1, SH3GL3, VAX2, CUX2, LOC100287576, CA11, GRAMD4, CAMKV, HOXC12, TTC5, UBE2W, POU3F1, TOMM20, SYN3, LRRC4C, RAB11FIP4,
DAAM2, TFAP2B, FDX1, DNAJC18, ZCCHC12, RUFY3, TMEM117, SPATA7, PKNOX1, SDC2, CBX5, DCAKD, ZNF34, WDFY3, CCDC171, SPATA6L, TOX2, ADGRG7, ERCC6L2, NTAQ1, YAF2, LRRC37B, DCTN6, TMEM74B, ARMC1,
TRAF6, KIAA1217, PEG3-AS1, H3-3B, TP53BP2, MAFB, XIST, OR7D2, LIN28A, CACNA1C, SCN1A, SYNPR, EIF1AX, STC1, RIMS2, PLCXD1, SYT2, LOC100287015, PWAR5, CAMKK2, GFOD3P, RNF182, GALR2, ZMAT1, NCAN,
STMN4, CD83, NHEJ1, WDFY1, HAND1, SCG2, PM20D2, GALK1, TTC9B, CC2D2A, NWD2, SYN1, EIF4EBP1, ANKRD46, MFAP4, ST7-AS1, USP7, SLC1A4, KCNAB3, ABCG1, PLAG1, MYBL1, ZFP90, LOC100128288, ZIC3,
LRRC49, AFM, PNMA2, ZNF25, RGL1, FLJ38379, ZNF706, CD207, MOB1B, UNC5B, HCP5, SLC22A13, PRR3, ARG2, ZFAS1, ZNF501, ZKSCAN2, TDRD3, EPB41L4A-AS1, ARHGEF2, NACAD, MAMSTR, BCL11B, SNRNP27, ARC,
SCARA5, EFCAB7, INA, WDFY3-AS2, ELAVL3, FGF14, TMEM35A, ZNF286A, KLC1, PRELP, APC2, UQCRB, GDAP1, FAM110B, SH3GL2, SLC25A14, FAT4, C10orf88, KLRA1P, PCGF2, KAT6B, RAB3A, TRIM69, FEV, CRTC3,
BEND6, PLD6, PALM3, MED13, ANGEL2, TMPRSS5, TMEM68, ARB2A, DNAJB7, SARM1, BDP1, LOC731424, MYT1, CHML, GASK1A, ADGRL1, PRSS35, KIT, PCDH17, EPN2, EPHA4, SVOP, DISP2, PIANP, ZNF467,
PPFIA3, LCT, SEMA5B, ABCA3, LOC401463, NXPH3, CRYGS, KRABD2, CLIP3, PAFAH1B1, ZNF781, ITGA8, LARP1, SKA2, ANKRD34A, SMCO3, SLC4A8, SPMIP4, SHTN1, PLCXD3, NONO, LHX2, SNHG8, PARD6B, EIF3H,
KATNBL1, BCO2, SNX32, ADA2, TAFA5, RAB4A, KLHDC1, EPS15L1, DPH5, DCAF10, CNKSR3, B3GAT1, NAALAD2, VANGL2, STEAP1, ADCYAP1R1, USP27X, C8orf44, ANGPT2, TMEM151B, MYOC, PLCB4, C1orf226, TMEM121B, SEC16B,
SLC12A5, TLE5, SYP, KRTAP4-8, NF1, TTBK1, HCG26, FOXD3, USP36, ADGRA2, GRK4, PCSK2, CEACAM1, WNK3, RPH3A, GDF11, LOC283588, TOP1MT, OGA, KCNN1, SLC35A1, CDKL3, RNF170, SLC24A4, CPVL,
DCTN4, KATNB1, TSPAN5, DCP1B, IL17D, CHODL, FGF11, BOD1, RPAIN, CLASP2, CUEDC2, ZSCAN23, CASK, MYOZ3, EML6, RASAL2, ARNT2, DIRAS1, GARNL3, TRIM35, EPC1, ZNF16, HES1, DCAF7, PPP2R2A,
GLI4, NPY1R, DDX25, TLL1, EPHA10, RET, PTPDC1

Low expression (410):
NAB1, IL22, MYCNOS, NSDHL, AKNAD1, KLHL31, TRBV7-8, GPER1, HES5, LOC285423, MSL3, MCL1, RNF151, LOC441204, TLR2, LINC02078, KRTAP1-1, FAM194C, CLEC4G, KRTDAP, SIX3, CRYBG3, GJB1, SUN3, EFNA4,
NFIL3, CABP2, RTP1, LDB3, RALBP1, ONECUT3, TMC1, FNDC8, GPR32, TPMT, C10orf71, GABRR3, DERA, OSBPL3, MMP28, S100A13, PSG3, LOC100505666, RPS6KA4, BPIFC, ST8SIA5, ZFP36L2, LOC100133039, NPBWR1, JSRP1,
IGSF11-AS1, LOC100507006, VAMP7, CT83, GPR88, DCD, HLA-DQB2, AIM2, TNP1, MELTF, FXYD7, BEST3, NQO2, C4BPB, CXXC5, MOV10L1, ROS1, PURB, HJV, SLC44A1, TRAV26-2, SUOX, CRMA, DSCAM, PSMG2,
TCP11, PPP1R37, IBSP, MAS1, LOC100505474, GBP1P1, KLK11, IQCF2, HYAL4, ZC3HAV1, GOLGA2P5, LOXL3, SLC16A8, LOC100507634, TFCP2L1, GNG5, KCNA2, BSND, BMP5, FMNL1, HAT1, HIVEP2, MRO, PHLPP1, ZC3H12A,
INPP1, LOC100422737, THBS2, PBXIP1, AGFG2, GRK1, OLIG3, TEX13A, TSSK2, APOL4, SMIM2-AS1, CYP2C19, TRAJ28, PLIN1, SSX2IP, PGM2, SLC22A11, NXPE4, SNCAIP, TREML2, TLX3, RNF17, DCST1, DUSP11, SLC12A2,
CFHR2, S100A11, MYLK2, PCDHA3, IL36A, RIN1, POMC, SEC24D, MAFK, CRYAB, TAS2R3, RSPH4A, FRMPD4, BAIAP3, CHMP1B, SCARF1, FAT2, DIAPH1, NOM1, EVX1, ASB4, CAP1, NIPSNAP3A, CFAP119, EBI3,
HIBCH, H2BC1, DTX3L, GUCY1A2, SDSL, VDR, SPEM2, TIMCC, METTL4, GRIK4, GRM8, C3orf22, CTSW, TEX29, RITA1, MICALL2, SPATS1, ZMIZ1, TSPAN32, ODAM, STRA6, RNASE11, CD14, ALS2, NPTX1,
CEACAM3, APEX2, TENT5C, OSTF1, ARHGAP22, MUC6, AKAP13, SLC22A24, PADI4, CD300A, ALG13, NSUN3, NKX6-1, ANXA2P3, EFCC1, MYOT, PIWIL2, SHB, CST6, HMHB1, ATL3, SYNPO2, ZNF503, GRPR, PALM2AKAP2,
CEMIP2, ASL, OR8D2, LHFPL1, AVPR2, EGFLAM-AS2, AGXT2, FNDC7, PAX8, LDLRAP1, GZMB, GPR156, HSPBAP1, C2CD2, IL1RAPL1, RNLS, ADGRF1, ANGPTL6, TEX13B, PDCD10, ME3, SOAT1, VAV2, PIR, SLC4A5,
PALS1, TEX35, NCEH1, NTSR1, RIBC1, LYPD4, LOC574538, CHMP4B, LOC145783, GKN1, HEMGN, VTA1, PRAMEF11, EQTN, IGSF22, CASP8, PMP2, NTRK2, PLCZ1, RAP1A, WDR1, SULT1E1, GPR55, KCTD21, NDOR1,
FGF23, AP2S1, MAGT1, ZNF503-AS2, GBX2, ATP2C2, VRTN, MYBPH, SYNJ2, PCDHA6, JAK3, PROP1, TBX2, KCNJ15, SHROOM1, CACNG2, NMRK1, LDHAL6B, LEKR1, LGI2, FOXS1, ZDHHC19, APOBR, ISOC1, LIPC,
ICOSLG, PRSS1, UNC93B1, ZGPAT, KLHL5, ADH7, PARP10, PHF11, GPD2, NDC80, TMEM270, TRAV12-3, RNF135, PSG1, PRDX6, NOTCH1, RUNX1, FGF8, LINC00474, NPY4R, ELOVL2, UCN2, KCP, TBX21, PSMA4,
HCCS, CFAP54, SLITRK2, POFUT2, MOGAT3, PRSS36, POP5, CDK6, PHACTR2, CIB1, IFNA2, LOC440981, USP14, BBOX1, MAP3K7CL, LIPF, CRYBA2, DLL1, ITIH1, AAMP, LIM2, CALHM3, TRBV25-1, SPRR1A, NLRP5,
SMTNL1, PSG5, TYRO3P, PARP9, OPRM1, APOBEC3A, CD93, IGLV3-10, KCNT1, CD79B, HAS2, MITF, C16orf89, INHBA, MFSD6, PREP, ARL1, KCNJ3, CASR, REDIC1, PARP15, ARHGEF37, LOC100506172, HOXB-AS3, E2F7,
MYF6, FZD7, GGTA1P, TRDC, CD72, NECTIN1, CMTM6, PALS2, GHRLOS, ATXN3L, SLC8A3, CC2D1B, CHRM3, CRYZ, ENC1, MYL12A, UPB1, FYCO1, DHX58, AOAH, OR2F1, CYB561A3, GARIN1A, NPC1L1, TRIM14,
LOC100652824, H1-9P, PDHA2, MTMR11, KLK14, IL37, BCL2L12, TTC7A, FPR1, CBLN3, NANS, MRPL14, SYTL3, CPB1, NKX2-1, MOB1A, RGS6, FRMPD1, CSRNP1, SLC35A2, ISY1, PTPRJ, PPIB, TMEM214, SLC10A3,
PADI1, TRAF3IP2, SLC1A7, KLK12, RARRES2, LOC100507065, TMEM123, KLHL36, SKIC8, PIK3R4
